Organism: Homo sapiens
Source: TFLink, small-scale evidence

Targets (4):
- ALDH1A1 (aldehyde dehydrogenase 1 family member A1): inferred by curator [TRED, TRRUST]; PMID 17202159, 29087512, 18073142, 18082256
- FHL1 (four and a half LIM domains 1): inferred by curator [TRRUST]; PMID 29087512, 18073142
- MYC (MYC proto-oncogene, bHLH transcription factor): inferred by curator [TRRUST]; PMID 29087512, 20618946
- NR4A3 (nuclear receptor subfamily 4 group A member 3): inferred by curator [TRRUST]; PMID 15384172, 29087512

Transcription factor: TLX1 (T cell leukemia homeobox 1)
